neutral amino acid transport
Rattus norvegicus, Gene Ontology annotations

The directed movement of neutral amino acids, amino acids with no net charge, into, out of or within a cell, or between cells, by means of some agent such as a transporter or pore.

Identifier: GO:0015804
Parent terms: is a amino acid transport
Child terms with annotated genes: beta-alanine transport (3); asparagine transport (8); L-glutamine transport (8); L-cystine transport (6); glycine transport (18); isoleucine transport (4); L-leucine transport (12); proline transport (12); threonine transport (1); valine transport (4); alanine transport (20); serine transport (9); L-cysteine transport (5)
Aspect: biological process
Evidence codes: IBA biological aspect of ancestor; IDA direct assay; IEA electronic annotation; IMP mutant phenotype; ISO sequence orthology; ISS sequence or structural similarity

Genes annotated directly (18):
- Slc1a5 (solute carrier family 1 member 5): involved in, IDA PMID:10698697; IEA; ISO
- Slc36a1 (solute carrier family 36 member 1): involved in, IDA PMID:11390972
- Slc38a1 (solute carrier family 38, member 1): involved in, IDA PMID:12684517
- Slc38a2 (solute carrier family 38, member 2): involved in, IDA PMID:10747860; IDA PMID:10859363; IDA PMID:12054432; IDA PMID:16629640; 3 more
- Slc38a4 (solute carrier family 38, member 4): involved in, IDA PMID:11118514; ISS; IEA; ISO
- Slc38a5 (solute carrier family 38, member 5): involved in, IDA PMID:11698233; IDA PMID:16629640; ISO
- Slc3a2 (solute carrier family 3 member 2): involved in, IMP PMID:9726963
- Slc43a1 (solute carrier family 43 member 1): involved in, ISO
- Slc43a2 (solute carrier family 43 member 2): involved in, IBA
- Slc6a15 (solute carrier family 6 member 15): involved in, ISS; IEA; ISO
- Slc6a17 (solute carrier family 6 member 17): involved in, IDA PMID:19147495
- Slc6a18 (solute carrier family 6 member 18): involved in, ISS; ISO
- Slc6a19 (solute carrier family 6 member 19): acts upstream of or within, ISO | involved in, IBA; ISO
- Slc7a10 (solute carrier family 7 member 10): acts upstream of or within, ISO | involved in, ISS; ISO
- Slc7a5 (solute carrier family 7 member 5): involved in, ISS; IBA; IEA; ISO
- Slc7a6 (solute carrier family 7 member 6): involved in, ISO
- Slc7a8 (solute carrier family 7 member 8): involved in, ISS; IBA; IEA; ISO
- Slc7a9 (solute carrier family 7 member 9): involved in, ISS; IEA; ISO

Genes annotated directly: involved in, IEA (9):
Slc1a2, Slc1a3, Slc1a6, Slc1a7, Slc25a12, Slc25a13, Slc38a10, Slc38a11, Slc38a8

Further genes annotated to more specific terms (31):
Ctns, Llgl2, Mfsd12, Nfe2l1, Nfkbie, Sfxn1, Sfxn2, Sfxn3, Slc1a1, Slc1a4, Slc25a38, Slc32a1, Slc36a2, Slc36a3, Slc36a4, Slc38a3, Slc38a6, Slc38a7, Slc38a9, Slc3a1, Slc6a14, Slc6a20a, Slc6a20b, Slc6a5, Slc6a6,
Slc6a7, Slc6a9, Slc7a11, Slc7a13, Slc7a4, Slc7a7
